GO term: sinoatrial node cell differentiation
Species: Macaca mulatta
Database: Gene Ontology annotations
Description: The process in which a relatively unspecialized cell acquires specialized features of a sinoatrial (SA) node cell. SA node cells are pacemaker cells that are found in the sinoatrial node.
Identifier: GO:0060921
Synonyms: SA node cell differentiation; SAN cell differentiation
Parent terms: is a cardiac pacemaker cell differentiation; part of sinoatrial node development
Child terms with annotated genes: sinoatrial node cell fate commitment (1); sinoatrial node cell development (4)
Aspect: biological process
Evidence codes: IEA electronic annotation

Genes annotated directly (1):
- MESP1 (mesoderm posterior bHLH transcription factor 1): involved in, IEA

Further genes annotated to more specific terms (4):
- ISL1 (ISL LIM homeobox 1)
- TBX18 (T-box transcription factor 18)
- TBX3 (T-box transcription factor 3)
- SHOX2 (SHOX homeobox 2)
